Set: EPB41L4A-AS1
Species: Homo sapiens
Database: Enrichr library lncHUB lncRNA Co-Expression
Set type: genes whose expression correlates most with the named gene across public RNA-seq samples
Resource: https://amp.pharm.mssm.edu/lnchub/

Genes (100):
- DELE1 (DAP3 binding cell death enhancer 1)
- CFAP36 (cilia and flagella associated protein 36)
- NSA2 (NSA2 ribosome biogenesis factor)
- RPL17-C18orf32 (RPL17-C18orf32 readthrough)
- DEMA1 (DPM1 ER membrane anchor 1)
- CYB5D2 (cytochrome b5 domain containing 2)
- RPL15 (ribosomal protein L15)
- MORN4 (MORN repeat containing 4)
- NOP53 (NOP53 ribosome biogenesis factor)
- DNAJC4 (DnaJ heat shock protein family (Hsp40) member C4)
- NACA2 (nascent polypeptide associated complex subunit alpha 2)
- POLL (DNA polymerase lambda)
- EZH1 (enhancer of zeste 1 polycomb repressive complex 2 subunit)
- ATP5MC2 (ATP synthase membrane subunit c locus 2)
- ATG10 (autophagy related 10)
- CFAP410 (cilia and flagella associated protein 410)
- CLK4 (CDC like kinase 4)
- ZFP2 (ZFP2 zinc finger protein)
- LRRC27 (leucine rich repeat containing 27)
- GTF2F1 (general transcription factor IIF subunit 1)
- RETREG2 (reticulophagy regulator family member 2)
- GTF2IRD2 (GTF2I repeat domain containing 2)
- INO80B-WBP1 (INO80B-WBP1 readthrough (NMD candidate))
- UBXN1 (UBX domain protein 1)
- LETMD1 (LETM1 domain containing 1)
- RACK1 (receptor for activated C kinase 1)
- CRYZL1 (crystallin zeta like 1)
- RCBTB2 (RCC1 and BTB domain containing protein 2)
- ZNF540 (zinc finger protein 540)
- IK (IK cytokine)
- LYRM9 (LYR motif containing 9)
- FAM219B (family with sequence similarity 219 member B)
- ZBED8 (zinc finger BED-type containing 8)
- ZNF821 (zinc finger protein 821)
- HARS1 (histidyl-tRNA synthetase 1)
- UBXN6 (UBX domain protein 6)
- PHF1 (PHD finger protein 1)
- CUEDC2 (CUE domain containing 2)
- BEX4 (brain expressed X-linked 4)
- ZNF33B (zinc finger protein 33B)
- VPS11 (VPS11 core subunit of CORVET and HOPS complexes)
- GHDC (GH3 domain containing)
- LRRC75A (leucine rich repeat containing 75A)
- MAP3K12 (mitogen-activated protein kinase kinase kinase 12)
- EIF4EBP3 (eukaryotic translation initiation factor 4E binding protein 3)
- RAB24 (RAB24, member RAS oncogene family)
- NFKBIL1 (NFKB inhibitor like 1)
- COL23A1 (collagen type XXIII alpha 1 chain)
- BBS1 (Bardet-Biedl syndrome 1)
- ZSCAN18 (zinc finger and SCAN domain containing 18)
- EPB41L4A (erythrocyte membrane protein band 4.1 like 4A)
- HDAC5 (histone deacetylase 5)
- DHRS12 (dehydrogenase/reductase 12)
- ST13 (ST13 Hsp70 interacting protein)
- ZNF135 (zinc finger protein 135)
- MXD4 (MAX dimerization protein 4)
- KAT5 (lysine acetyltransferase 5)
- ZNF358 (zinc finger protein 358)
- IGIP (IgA inducing protein)
- MYG1 (MYG1 exonuclease)
- SNRNP35 (small nuclear ribonucleoprotein U11/U12 subunit 35)
- PFDN5 (prefoldin subunit 5)
- OAZ2 (ornithine decarboxylase antizyme 2)
- POU6F1 (POU class 6 homeobox 1)
- TOMM7 (translocase of outer mitochondrial membrane 7)
- CAMLG (calcium modulating ligand)
- CDK20 (cyclin dependent kinase 20)
- CBX7 (chromobox 7)
- SIRT3 (sirtuin 3)
- RPS23 (ribosomal protein S23)
- FUZ (fuzzy planar cell polarity protein)
- FBXW4 (F-box and WD repeat domain containing 4)
- UCK1 (uridine-cytidine kinase 1)
- NBEAL1 (neurobeachin like 1)
- IGBP1 (immunoglobulin binding protein 1)
- EIF3F (eukaryotic translation initiation factor 3 subunit F)
- RPL34 (ribosomal protein L34)
- RPS25 (ribosomal protein S25)
- MXI1 (MAX interactor 1, dimerization protein)
- TBC1D17 (TBC1 domain family member 17)
- MPI (mannose phosphate isomerase)
- USP51 (ubiquitin specific peptidase 51)
- SLC2A11 (solute carrier family 2 member 11)
- KRABD3 (KRAB domain containing 3)
- CIRBP (cold inducible RNA binding protein)
- RPL22 (ribosomal protein L22)
- TMEM18 (transmembrane protein 18)
- UQCRB (ubiquinol-cytochrome c reductase binding protein)
- COX7C (cytochrome c oxidase subunit 7C)
- UFSP2 (UFM1 specific peptidase 2)
- FRA10AC1 (FRA10A associated CGG repeat 1)
- DEAF1 (DEAF1 transcription factor)
- SAMD14 (sterile alpha motif domain containing 14)
- HEXIM2 (HEXIM P-TEFb complex subunit 2)
- CFAP68 (cilia and flagella associated protein 68)
- GABARAP (GABA type A receptor-associated protein)
- SNHG32 (small nucleolar RNA host gene 32)
- NRIP2 (nuclear receptor interacting protein 2)
- EIF4B (eukaryotic translation initiation factor 4B)
- NACA (nascent polypeptide associated complex subunit alpha)
